# MP:0001156 abnormal spermatogenesis

Organism: Mus musculus
Source: Enrichr library MGI Mammalian Phenotype 2017
Set type: genes associated with a phenotype

Genes (163):
Abcg5 Acox1 Adamts2 Adgrg2 Adipor2 Akap9 Akt1 Alms1 Aqp8 Ar Arhgdib Arl4a Atm B4galt1 Bax Baz1a Bmp8a Bmp8b Boll Brd4 Brdt Bscl2 Bsg Cbx3 Ccne2
Cdk16 Cdk2 Cdk5rap2 Cdkn2d Cep63 Chd5 Chtf18 Cib1 Cip2a Clcn2 Cldn11 Ctcfl CTSV Cyp11a1 Cyp19a1 Dazap1 Dhh Dmc1 Dmrtc2 Dnmt3l Egr4 Ehd1 Ehd4 Epb41l2 Esr1
Etv5 Fads2 Fanca Fndc3a Fos Fshb Fshr Gatm Ghr Gja1 Gmcl1 Gopc Hip1 Hmga1 Hnf1a Hook1 Hoxa10 Hoxa11 Hsd17b4 Hsf1 Hsf2 Hspa4 Hspa4l Inha Inpp5b
Insl3 Insl6 Iqcg Jund Katnal1 Kcnj6 Kdm3a Kif18a Kiss1 Kit Kitl Lhx3 Limk2 Lrp8 Mad2l2 Man2a2 Map2 Meig1 Mnd1 Mtmr2 Nanos2 Nek1 Nhlh2 Npepps Nr0b1
Nxf2 Nxph1 Oca2 Ovol1 Pafah1b2 Pcyt1b Pdgfa Pgm3 Phf13 Plekha1 Rbp4 Pot1b Prss21 Psme4 Ptch1 Pum1 Qki Rad50 Rad51c Ranbp1 Rapgef6 Rara Ret Rfx2 Rln1
Rnf8 Rxfp1 Rxfp2 Sbf1 Scmh1 Sgpl1 SIAH1 Sirt1 Six5 Slc12a2 Slc14a1 Slc19a2 Smpd3 Snrpe Sox3 Sox8 Spo11 Strbp Stx2 Syce3 Taf4b Tdrd1 Tex11 Tex14 Tex15
Tex19.1 Tgfb2 Tk1 Tnf Trp53 Tsc22d3 Ube2b Vrk1 Wdr48 Xpa Ybx3 Zbtb16 ZNF35
